Therapeutic Target Database, clinical trial target

Drugs by highest clinical status
Phase 3: SD-101; MGN-1703 (agonist); IMO-2125 (agonist); Tilsotolimod; Cadi-05
Phase 2: BL-7040 (activator); CYT003 (agonist); CpG-10101 (agonist); JVRS-100; Tolamba; IMO-2055 (agonist); Lefitolimod; MIS-416 (modulator); IMO-3100 (modulator); Zadaxin/lamivudine (modulator)
Phase 1: N-8295; Litenimod (modulator); AZD1419 (agonist); GNKG-168 (modulator); AST-008 (agonist); SAR-21609 (agonist); MGN-1706 (agonist); DV281 (agonist); CMP-001; Cavrotolimod; DV-1179 (modulator); CPG 52364 (antagonist)
Discontinued in Phase 3: IR-103
Discontinued in Phase 2: Agatolimod (agonist)
Discontinued in Phase 1/2: IM0-8400 (antagonist)
Preclinical: IMO-2134 (agonist)
Terminated: AVE0675 (agonist)
Investigative: DIMS-9054 (modulator); ODN-2088; COV08-0064

Function: Key component of innate and adaptive immunity. TLRs (Toll-like receptors) control host immune response against pathogens through recognition of molecular patterns specific to microorganisms. TLR9 is a nucleotide-sensing TLR which is activated by unmethylated cytidine-phosphate-guanosine (CpG) dinucleotides. Acts via MYD88 and TRAF6, leading to NF-kappa-B activation, cytokine secretion and the inflammatory response. Controls lymphocyte response to Helicobacter infection. Upon CpG stimulation, induces B-cell proliferation, activation, survival and antibody production.
Class: Toll-like receptor
Synonyms: UNQ5798/PRO19605; TLR-9; CD289
Gene: TLR9
Target: Toll-like receptor 9 (TLR9)
